Organism: Macaca mulatta
Source: Gene Ontology annotations
Aspect: biological process
Evidence codes: IEA electronic annotation

Genes annotated directly: involved in, IEA (4):
THBS1, AKT1, IRS2, AKT2

GO term: negative regulation of long-chain fatty acid import across plasma membrane
Any process that decreases the rate, frequency or extent of plasma membrane long-chain fatty acid transport. Plasma membrane long-chain fatty acid transport is the directed movement of long-chain fatty acids across the plasma membrane.
Identifier: GO:0010748
Synonyms: negative regulation of plasma membrane long-chain fatty acid transport
Parent terms: is a regulation of long-chain fatty acid import across plasma membrane; is a negative regulation of transmembrane transport; is a negative regulation of long-chain fatty acid import into cell
Regulates: negatively regulates long-chain fatty acid import across plasma membrane
